Organism: Escherichia coli K-12
Source: Gene Ontology annotations
Aspect: biological process
Evidence codes: IBA biological aspect of ancestor; IDA direct assay; IEA electronic annotation

Genes annotated directly (2):
- pepT (peptidase T): acts upstream of or within, IDA PMID:4991642 | involved in, IEA; IBA
- ycjG (L-Ala-D/L-Glu epimerase): involved in, IBA

Further genes annotated to more specific terms (18):
- ahpC (alkyl hydroperoxide reductase, AhpC component)
- EF-P
- EfpL
- entA (2,3-dihydro-2,3-dihydroxybenzoate dehydrogenase)
- entB (enterobactin synthase component B)
- entC (isochorismate synthase EntC)
- entD (phosphopantetheinyl transferase EntD)
- entE (2,3-dihydroxybenzoate-AMP ligase)
- entF (apo-serine activating enzyme)
- entH (proofreading thioesterase in enterobactin biosynthesis)
- fadK (medium-chain-fatty-acid--CoA ligase)
- gshA (glutamate--cysteine ligase)
- gshB (glutathione synthetase)
- pepA (aminopeptidase A/I)
- pepB (aminopeptidase B)
- pepD (peptidase D)
- pepQ (Xaa-Pro dipeptidase)
- ybdZ (enterobactin biosynthesis protein YbdZ)

GO term: peptide metabolic process
The chemical reactions and pathways involving peptides, compounds of two or more amino acids where the alpha carboxyl group of one is bound to the alpha amino group of another.
Identifier: GO:0006518
Synonyms: peptide metabolism
Parent terms: is a metabolic process
Child terms with annotated genes: peptide biosynthetic process (14); peptide catabolic process (5)
